Organism: Homo sapiens
Source: Enrichr library PheWeb 2019
Set type: genes mapped to variants associated with a trait
Resource: http://pheweb.sph.umich.edu/

Genes (26):
BIK, CDX4, COG1, CPSF4L, DLC1, DLGAP2, EBF1, HS6ST1, LSAMP, MCAT, MSRA, MTNAP1, NAGA, NDUFA6, NFAM1, PDE1C, PPP1R17, PRPS2, SOX4, STX11, TCF20, TMEM132D, TRPS1, UBE3A, VCF1,
WBP2NL

Gene list: Acute, but ill-defined cerebrovascular disease
